left lung epithelium
Mus musculus, Alliance of Genome Resources curated wild-type expression

Identifier: EMAPA:17655
Parent terms: is a lung epithelium; part of left lung
Child terms with annotated genes: left lung rudiment epithelium (9); left lung lobar bronchus epithelium (2)
Aspect: anatomical structure

Genes expressed here (43):
- Foxm1 (forkhead box M1): (TS21, RNA in situ) PMID:22711520
- Foxd4 (forkhead box D4): (TS21, RNA in situ) PMID:22711520
- Sftpc (surfactant associated protein C): (TS26, immunohistochemistry) PMID:11493531; (TS26, RNA in situ) PMID:11493558
- E2f1 (E2F transcription factor 1): (TS21, RNA in situ) PMID:22711520
- Mnx1 (motor neuron and pancreas homeobox 1): (TS21, RNA in situ) PMID:22711520
- Bmp4 (bone morphogenetic protein 4): (TS21, RNA in situ) PMID:8898217; (TS20, RNA in situ) PMID:8898217; 1 more
- Sftpa1 (surfactant associated protein A1): (TS26, RNA in situ) PMID:11493558
- Grhl2 (grainyhead like transcription factor 2): (TS21, RNA in situ) PMID:22711520
- Tcea1 (transcription elongation factor A (SII) 1): (TS21, RNA in situ) PMID:22711520
- Irx3 (Iroquois related homeobox 3): (TS21, RNA in situ) PMID:22711520
- Scgb1a1 (secretoglobin, family 1A, member 1): (TS26, RNA in situ) PMID:11493558; (TS26, immunohistochemistry) PMID:11493531
- Foxa1 (forkhead box A1): (TS21, RNA in situ) PMID:22711520
- Nkx2-9 (NK2 homeobox 9): (TS21, RNA in situ) PMID:22711520
- Cxcr4 (C-X-C motif chemokine receptor 4): (TS20, RNA in situ) PMID:10479460
- Id2 (inhibitor of DNA binding 2): (TS21, RNA in situ) PMID:22711520
- Hnf1b (HNF1 homeobox B): (TS21, RNA in situ) PMID:22711520
- Nkx2-1 (NK2 homeobox 1): (TS21, RNA in situ) PMID:22711520
- Tfap2c (transcription factor AP-2, gamma): (TS21, RNA in situ) PMID:22711520
- Nab1 (Ngfi-A binding protein 1): (TS21, RNA in situ) PMID:22711520
- Zfhx3 (zinc finger homeobox 3): (TS21, RNA in situ) PMID:22711520
- Foxh1 (forkhead box H1): (TS21, RNA in situ) PMID:22711520
- Gata6 (GATA binding protein 6): (TS21, RNA in situ) PMID:22711520
- Smarca5 (SNF2 related chromatin remodeling ATPase 5): (TS21, RNA in situ) PMID:22711520
- Pitx2 (paired-like homeodomain transcription factor 2): (TS21, RNA in situ) PMID:22711520
- Irf6 (interferon regulatory factor 6): (TS21, RNA in situ) PMID:22711520
- Sox2 (SRY (sex determining region Y)-box 2): (TS21, RNA in situ) PMID:22711520
- Sox9 (SRY (sex determining region Y)-box 9): (TS21, RNA in situ) PMID:22711520
- Zfp746 (zinc finger protein 746): (TS21, RNA in situ) PMID:22711520
- Foxa2 (forkhead box A2): (TS20, RNA in situ) PMID:11493558
- Nkx1-2 (NK1 homeobox 2): (TS21, RNA in situ) PMID:22711520
- Etv5 (ets variant 5): (TS21, RNA in situ) PMID:22711520
- Cldn6 (claudin 6): (TS20, RNA in situ) PMID:18213590; (TS22, RNA in situ) PMID:18213590
- Lmo1 (LIM domain only 1): (TS21, RNA in situ) PMID:22711520
- Kat2b (K(lysine) acetyltransferase 2B): (TS21, RNA in situ) PMID:22711520
- Pou2f1 (POU domain, class 2, transcription factor 1): (TS21, RNA in situ) PMID:22711520
- Cyp26a1 (cytochrome P450, family 26, subfamily a, polypeptide 1): (TS22, RNA in situ) PMID:10862743; (TS21, RNA in situ) PMID:10862743
- Hif1a (hypoxia inducible factor 1, alpha subunit): (TS21, RNA in situ) PMID:22711520
- Mycn (Mycn proto-oncogene, bHLH transcription factor): (TS20, RNA in situ) PMID:8287798
- Tcea2 (transcription elongation factor A (SII), 2): (TS21, RNA in situ) PMID:22711520
- Sftpb (surfactant associated protein B): (TS26, RNA in situ) PMID:11493558
- Ash2l (ASH2 like histone lysine methyltransferase complex subunit): (TS21, RNA in situ) PMID:22711520
- Brd7 (bromodomain containing 7): (TS21, RNA in situ) PMID:22711520
- Elf5 (E74-like factor 5): (TS21, RNA in situ) PMID:22711520

Further genes annotated to more specific terms (8):
Shh, Irx2, Cdh1, Spry2, Col18a1, Ugt2b34, Adamts15, Trim37
